# hsa-miR-1197

Organism: Homo sapiens
Source: Harmonizome dataset TargetScan Predicted Nonconserved microRNA Targets
Set type: microRNA
Association: target gene-microRNA associations predicted using nonconserved miRNA seed sequences
Measurement: association by computational motif search

microRNA 1197. microRNAs (miRNAs) are short (20-24 nt) non-coding RNAs that are involved in post-transcriptional regulation of gene expression in multicellular organisms by affecting both the stability and translation of mRNAs. miRNAs are transcribed by RNA polymerase II as part of capped and polyadenylated primary transcripts (pri-miRNAs) that can be either protein-coding or non-coding. The primary transcript is cleaved by the Drosha ribonuclease III enzyme to produce an approximately 70-nt stem-loop precursor miRNA (pre-miRNA), which is further cleaved by the cytoplasmic Dicer ribonuclease to generate the mature miRNA and antisense miRNA star (miRNA*) products. The mature miRNA is incorporated into a RNA-induced silencing complex (RISC), which recognizes target mRNAs through imperfect base pairing with the miRNA and most commonly results in translational inhibition or destabilization of the target mRNA. The RefSeq represents the predicted microRNA stem-loop. [provided by RefSeq, Sep 2009] (NCBI Entrez Gene Database, 100302250)

Genes (389):
DEFA6, FOXD4L4, COPS5, HNF4G, QPCT, SLCO6A1, ASXL3, TAC3, HADHB, UPF3B, ZNF501, PIR, GMIP, TPTE2, PSMA1, AMACR, RPAP1, RBM20, SCG2, FOXD4L5, SIGLEC6, PSMD8, ITGB1BP1, FCER1G, BIRC3,
PCMT1, TPP1, LGALSL, SPRTN, PSMA7, SLC35D3, FEZ2, CTDSPL2, RB1, STAG3, SCFD1, RPL23A, KCNH5, NFATC4, SMIM13, HOOK1, DNAJC15, AGO2, PARP9, RRAGD, CHORDC1, OPRK1, MX2, DYNC1I1, PSMD10,
STAG1, UBE2J1, THRB, THEMIS, FAM181B, BCL2L13, TP53INP1, MAP3K8, CHCHD4, XCL1, SNIP1, CEP85, ZNF148, ERLEC1, CXCR5, GPAT2, CASP10, AUTS2, PRAMEF19, UGT8, AKAP5, COL2A1, DNMBP, CD300LF, CEP170,
RDH16, PDYN, TEAD1, MFSD1, RTL3, KDELR1, PRELP, LOC391003, PNMA8A, FBXO32, MCM6, PHYHIPL, TSC22D3, CA10, NUP133, H1-0, VRK3, APLN, FLVCR2, FPR3, KRT74, ITPR1, HNRNPDL, KDM4B, ANKS4B,
RIMKLA, MUC13, TBC1D9, FOXK1, BLOC1S6, KDM4C, PDLIM4, AMIGO2, PNISR, INAVA, SLC4A8, IDH3G, COMT, TTLL10, USP36, COTL1, DCX, RBIS, VSIG8, EPHB4, PCDH7, BBS4, MDC1, TMED3, PRAMEF14,
TTC23, MFAP4, PAK6, ADD3, RIC8B, TRAK2, ZSCAN25, HTR1D, SLC26A4, NID1, SLC4A4, DRG2, RASSF8, LOC400736, RILPL2, PARM1, HAUS3, KCNJ8, AADACL2, ELL3, EVI2A, NPR3, PRAMEF1, TMEM174, NKAIN2,
PRMT2IP, MCTP2, PPP1R14C, SMAD3, RCOR2, RAB4B, TRIM68, CDRT4, DHRS7B, ATP9A, TNPO1, TTC14, ITM2A, ICA1, CWC27, SOCS5, FUBP3, ARHGAP29, PNPLA4, ZNF35, KIAA2013, SDAD1, NEDD9, ARNT2, ARSB,
GAGE1, FRMD3, MAN1A1, AP1G1, ZFHX3, ZNF529, ITGA3, TRPM8, GFM2, GSTT1, ZNF470, RTL10, ATAD1, ENTR1, MMP8, PAPSS2, SPNS2, HYLS1, TSC22D1, LGALS9C, DESI2, FOXJ2, MYO5B, SYT2, BRWD1,
DCLK1, LGALS9, VPS13B, RAB29, TOR1AIP1, PDE6G, OR7D2, GUCY2C, PRC1, LSG1, SLC25A23, ZNF689, GRIP1, GLCCI1, ZNF480, TRAF7, SMOC2, DGKD, DPY19L3, AJUBA, ZSCAN5A, GBP6, TNFRSF9, PTPRO, ZNF75A,
OVOL2, RNF13, SUSD4, PCLO, RTL6, EIF4B, KIF3A, JPH4, HACD2, JAK2, RBM12B, SLCO1A2, HMGB1, TMEM132C, DDX55, MAOA, STEAP2, CRTAC1, GPR176, ZNF592, GNA13, TPH2, B3GNT5, ACBD3, GALNT3,
MTCH1, ADAMTS16, MPPED1, ATAD2, ATPSCKMT, GSTM2, TOP3A, EIF3L, TM2D2, DHDDS, ZC3H11A, RNLS, HHLA1, S1PR1, SLC6A2, PTPRK, MAP1LC3C, ENOX2, MED13L, METAP1, ZNF526, SPRYD7, SP4, PICALM, CDK19,
ZFYVE27, PRPF38B, ATP7B, PCNT, ZBTB24, RBL2, RRH, ATG13, C20orf141, KCNJ1, CENPN, KRTAP5-8, CACNA2D1, DAPK2, DTNA, OIP5, CAMKK2, PANK2, NUP35, RFLNA, CASP14, MAK16, ITGB3, CAMSAP1, ARGLU1,
STAMBP, TSPYL4, MIOS, PRDM4, MEP1A, RAB23, CHRM2, BRMS1L, SPR, ARL4D, ZNF664-RFLNA, IRAK3, CHML, ZBTB40, COL13A1, RFWD3, SLCO4A1, POLR3K, B3GLCT, ANKRD10, C22orf46P, DRC1, EPB41L5, TENM3, RGL1,
CTSH, ABHD2, JAK3, GCLM, MYLIP, PPP1R15B, OAS2, FRAS1, PSAP, NXPE3, CDC25B, SGO1, PRAMEF9, PREPL, PLEKHF1, IKZF2, FGB, SYT16, PRAMEF15, IL31RA, CERS6, XRCC3, DCK, KIF5C, ROR1,
SNX7, SZT2, UCMA, ALDH3B1, CD209, PRR5L, DDX21, C1orf198, CTDSP2, GSDMC, MSS51, ECM1, GJC3, SLC17A4, PRUNE1, VWA5A, ANAPC13, ACTR8, ZSCAN23, ACSL5, RAPGEF3, LIPA, MXD4, LINC02902, KLHL42,
IL20RA, NF1, DIAPH3, CHST11, ANK3, FOXK2, TEX14, CBL, PRMT2, PRAMEF5, ZFP41, KAT6B, TPD52L2, NEO1

Link: http://www.targetscan.org/cgi-bin/targetscan/vert_70/targetscan.cgi?mirg=hsa-miR-1197
